# ZNF404 (zinc finger protein 404)

Organism: Homo sapiens
Source: ChEA3 tissue library, heart
Content: genes co-expressed with the factor in samples of this tissue

Co-expressed genes (300):
CIBAR1, NUDT7, PRPF18, COX20, SLC30A5, FGF14, IDS, UCHL3, ZNF883, SENP8, AP4B1, MOSMO, VXN, THTPA, RGS5, ROCK1, RAB28P5, ZNF337, VDAC1P8, ZNF550, RNASE4, RP11-113D6.10, MED4, SAXO2, CELF6,
TSTD3P, RP13-512J5.1, RP11-419C5.2, IFNAR2, ZNF137P, MRPL36, PDXDC1, RP11-949J7.8, SCAMP1, BBS12, MDP1, RP11-96A1.4, RPL23AP49, SEC16B, RPL23AP1, EHHADH, RP11-106M3.2, SEC22B, REP15, KIF9, ZNF23, UBXN8, TICAM2, AC093642.5, SSPN,
CCPG1, POLDIP2, LAP3, CENPBD1P, RP4-777O23.3, TZMP1, KIZ, RP11-295P9.13, OSGEPL1, ADAM21, BP-21264C1.1, HSD17B3, RP11-111F5.5, CERS6, SERGEF, GPN1, ZNF57, MISFA, C1QTNF9B, ATP6AP1L, Z97634.3, RP11-504P24.3, C10orf143, TMEM128, RP11-434D12.1,
ZNF512, YTHDF3, LRRC77P, RHBDL2, PINK1, BPHL, PRR34, C1QTNF9, NINJ2, FTCDNL1, NT5C1B, UBE2U, INCA1, CCDC32, GUCY2C, RBFA, SULT1A3, PPP1R2, MRPS31P4, RP11-611O2.3, TIRAP, AC010547.9, SCN1A, GPS2, AAMDC,
CD27, RP11-848P1.9, CCDC192, PIGBOS1, RPS4XP16, FSIP1, KLRA1P, TRAF3IP3, AF011889.5, CBR3, ZFP92, AC068279.3, ZDHHC4, RP3-454G6.2, ABHD16A, RP11-467J12.4, ANKRD20A17P, RP11-903H12.5, PVRIG, RP11-795F19.5, TLCD4-RWDD3, LMLN, RPL23AP87, AGAP10P, MEI4,
PPIEL, HCG9P5, INTS12, IQCH, CT62, RAET1G, NOL12, GLUD1P3, HCG27, CSPG4P13, C6orf47, OR2C3, PTCHD3P1, RP11-108M9.5, RP11-64C12.3, OGFOD2, VPS11, CD48, RP11-96C23.11, RP11-65B7.2, RCAN3, RP3-461F17.3, AP000347.4, MICE, FAM91A1,
RPS9P1, SLC25A18, CC2D2B, SYNJ2BP-COX16, RP11-515E23.1, LASP1NB, ACOT6, AC097374.2, HLA-J, NBEAP1, RP11-50E11.2, MSH5-SAPCD1, SNAPC5, CALM1, CTXND1, AC009120.3, PCED1B, TRDC, NUDT3, EMG1, JAKMIP3, GFOD3P, TEX21P, RP11-6L6.2, RP11-266K4.1,
FAM231D, FBXW10B, BEND3P1, AC010731.4, PLGLB2, ATE1OSP, PABPC1P4, TMED6, BMS1P3, KCNE3, ANKRD18DP, WEE2, SUGT1P3, CALHM6, RP11-134G8.6, PZP2P, SMIM2, ACMSD, RP11-755J8.1, BMS1P22, HSD17B6, LINC00674, FUT4, ARIH2, RP11-574E24.3,
RP11-141C7.2, RRN3P2, TGFBR3L, KCNE2, C16orf46, BPI, CD99P1, ADAD2, NUPR2, RAB44, SRP54-AS1, GLUD1P2, GCSHP3, BCORP1, RPSAP41, RP11-27I1.4, TMEM139, RP11-213G2.1, LRTM3, SLC25A1P5, IFT38, CFAP44, RP11-206L10.8, PPP1R42, LRRC37A6P,
SMIM8, RP4-614O4.11, IQSEC3, ANKRD20A8P, OAS1, ADAM20P1, RP13-33H18.1, DNAAF4, AC005752.10, CASP8AP2, PCBP2P1, RP11-453E17.3, SMURF2P1, CPO, MIPEPP3, H2BP1, BLNK, PIK3R6, KIF28P, AC016582.2, PFN1P6, AC004381.8, OR8T1P, CTD-2666L21.1, RP11-17M15.2,
GOLGA8M, RP1-34B20.4, PSCA, HNRNPCP7, APOBEC3A, BRMS1L, AGAP12P, KRTAP5-2, OR7E126P, SLC5A10, DEFB109D, FAM182B, POLR1H, PSMD7, GJA9, TP53TG3D, WFIKKN2, C4BPA, HSD17B13, RP11-204M4.2, AC007283.4, TPTE2P6, CTC-459F4.6, RP11-574K11.31, MMAA,
KIAA0040, RP1-302G2.5, SUGT1P1, BMS1P4, RP11-177B4.1, IFT70A, AP002884.2, PGBD4P3, RP11-403P17.5, EXO5, FXYD2, METTL21EP, TEX12, SEPTIN14P19, RPL23AP64, ANKRD20A11P, XXBAC-BPG181B23.6, RP4-803A2.2, RP11-104G3.2, RP11-506K19.1, BP-2171C21.2, OR5BK1P, AC000095.12, RP11-611L7.2, BRI3BP
